Organism: Danio rerio
Source: Gene Ontology annotations
Aspect: biological process
Evidence codes: IBA biological aspect of ancestor; ISS sequence or structural similarity

Genes annotated directly (2):
- kics2 (KICSTOR subunit 2): involved in, ISS; IBA
- lmbrd1 (LMBR1 domain containing 1): involved in, ISS; IBA

Genes annotated directly: involved in, ISS (4):
- lamtor4 (late endosomal/lysosomal adaptor, MAPK and MTOR activator 4)
- mfsd1 (major facilitator superfamily domain containing 1)
- glmp (glycosylated lysosomal membrane protein)
- sh3bp4a (SH3-domain binding protein 4a)

Further genes annotated to more specific terms (4):
- gnptab (N-acetylglucosamine-1-phosphate transferase subunits alpha and beta)
- hspa8 (heat shock protein 8)
- scarb2b (scavenger receptor class B, member 2b)
- sorl1 (sortilin-related receptor, L(DLR class) A repeats containing)

GO term: protein localization to lysosome
A process in which a protein is transported to, or maintained in, a location within a lysosome.
Identifier: GO:0061462
Parent terms: is a protein localization to vacuole
Child terms with annotated genes: protein targeting to lysosome (4)
